microRNA: gga-miR-6590-5p
Species: Gallus gallus
Database: miRDB v6.0
Method: targets predicted by MirTarget, scored from 50 to 100; a score above 80 is most likely real

Predicted targets, score 80 to 90 (10):
- KAT6A (lysine acetyltransferase 6A)
- MED26 (mediator complex subunit 26)
- NRG3 (neuregulin 3)
- PDE3A (phosphodiesterase 3A)
- VASH1 (vasohibin 1)
- RPAP1 (RNA polymerase II associated protein 1)
- NAE1 (NEDD8 activating enzyme E1 subunit 1)
- HOMER2 (homer scaffolding protein 2)
- MKRN2 (makorin ring finger protein 2)
- NIT2 (nitrilase family member 2)

Predicted targets, score 90 to 100 (6):
ASAP1, IGSF3, LMO4, NOVA1, SDF2, TNFRSF11B

Transcript models since retired from RefSeq, score 80 or more (10):
XM_015291850, XM_015290817, XM_015283135, XM_015272641, XM_001233924, XM_004938249, XM_015272640, XM_015283134, XM_015296596, XM_015284603
